dTDP biosynthetic process
Pseudomonas aeruginosa PAO1, Gene Ontology annotations

The chemical reactions and pathways resulting in the formation of dTDP, deoxyribosylthymine diphosphate (2'-deoxyribosylthymine5'-diphosphate).

Identifier: GO:0006233
Synonyms: dTDP anabolism; dTDP biosynthesis; dTDP formation; dTDP synthesis
Parent terms: is a pyrimidine deoxyribonucleoside diphosphate biosynthetic process; is a pyrimidine deoxyribonucleotide biosynthetic process; is a dTDP metabolic process
Aspect: biological process
Evidence codes: IBA biological aspect of ancestor; IEA electronic annotation

Genes annotated directly (1):
- tmk (thymidylate kinase): involved in, IEA; IBA
